# PIKFYVE

Organism: Homo sapiens
Source: Harmonizome dataset NURSA Protein-Protein Interactions
Set type: interacting protein
Association: protein-protein associations by co-occurrence of proteins in complexes recovered using IP-MS
Measurement: protein complex by immuno-precipitation followed by mass spectrometry

phosphoinositide kinase, FYVE finger containing. Phosphorylated derivatives of phosphatidylinositol (PtdIns) regulate cytoskeletal functions, membrane trafficking, and receptor signaling by recruiting protein complexes to cell- and endosomal-membranes. Humans have multiple PtdIns proteins that differ by the degree and position of phosphorylation of the inositol ring. This gene encodes an enzyme (PIKfyve; also known as phosphatidylinositol-3-phosphate 5-kinase type III or PIPKIII) that phosphorylates the D-5 position in PtdIns and phosphatidylinositol-3-phosphate (PtdIns3P) to make PtdIns5P and PtdIns(3,5)biphosphate. The D-5 position also can be phosphorylated by type I PtdIns4P-5-kinases (PIP5Ks) that are encoded by distinct genes and preferentially phosphorylate D-4 phosphorylated PtdIns. In contrast, PIKfyve preferentially phosphorylates D-3 phosphorylated PtdIns. In addition to being a lipid kinase, PIKfyve also has protein kinase activity. PIKfyve regulates endomembrane homeostasis and plays a role in the biogenesis of endosome carrier vesicles from early endosomes. Mutations in this gene cause corneal fleck dystrophy (CFD); an autosomal dominant disorder characterized by numerous small white flecks present in all layers of the corneal stroma. Histologically, these flecks appear to be keratocytes distended with lipid and mucopolysaccharide filled intracytoplasmic vacuoles. Alternative splicing results in multiple transcript variants encoding distinct isoforms.[provided by RefSeq, May 2010] (NCBI Entrez Gene Database, 200576)

Genes (2):
- VAC14 (VAC14 component of PIKFYVE complex)
- FIG4 (FIG4 phosphoinositide 5-phosphatase)

Link: http://www.ncbi.nlm.nih.gov/gene/200576
